tibial muscular dystrophy
Drosophila melanogaster, Alliance of Genome Resources disease annotations

A distal myopathy that is characterized by autosomal dominant inheritance of late-onset muscular dystrophy beginning in the anterior compartment of the legs that has material basis in heterozygous mutation in the gene encoding the giant skeletal muscle protein titin (TTN) on chromosome 2q31.

Identifier: DOID:0111078
Synonyms: distal titinopathy; Finnish Markesbery muscular dystrophy; Finnish tibial muscular dystrophy; tardive tibial muscular dystrophy; tibial muscular dystrophies; TMD
Parent terms: is a autosomal dominant disease; is a distal myopathy
Evidence codes: IEA electronic annotation

Associated genes (1):
- bt (bent): implicated via orthology, IEA based on TTN (Hsa)
